Transcription factor: IKZF1 (IKAROS family zinc finger 1)
Species: Homo sapiens
Database: ChEA3 tissue library, breast
Content: genes co-expressed with the factor in samples of this tissue

Co-expressed genes (300):
PTPRC, DOCK2, IL2RB, CD53, MYO1G, NCKAP1L, CD48, SASH3, PRF1, CYTIP, SELPLG, FNBP1, SNX20, DOCK8, IRF8, LCP2, FCGR2B, RASSF2, STK17B, APOBEC3G, CCR7, TAGAP, GHRL, TRAF3IP3, CXCR4,
DOCK10, CD6, SELL, MS4A1, IL10RA, SLA, CLEC17A, PIM2, IL16, PTPN7, JAK3, CXCR3, CERKL, PARVG, HECA, IRAG2, TRAC, LAT, IKZF3, CLEC2D, AKNA, GVINP1, ADAM28, CD84, GIMAP5,
LAT2, PIK3AP1, IL7R, AKAP13, LCP1, HCLS1, FAM78A, CD37, EVI2B, ARHGAP45, FYN, PRDM1, ITGA4, CCDC88B, WIPF1, FCMR, ZNF831, WDFY4, ITGAL, ZC3H12D, SP140, CXCR6, HLA-DQB1, RPS26P21, APBB1IP,
LAPTM5, ARHGAP30, PRKCB, GPR183, PVRIG, FAM209B, FCRL1, STAT4, RESF1, NLRC5, P2RY8, CELF2, P2RY10, HLA-DPA1, PARP8, SAMSN1, STK4, CIITA, CYTH1, SRGN, SIRPG, IPCEF1, ADA2, TFEC, THEMIS2,
DTHD1, MYO5BP2, GZMA, CD27, ELMO1, RASAL3, ZEB2, CYBB, HLA-DOA, TRAF1, TIGIT, CD22, CORO1A, ITGB2, CD38, ZNF487, RP11-109E12.4, DOK3, RP1-305G21.1, VAV1, ARHGEF6, TNPO1P1, CD96, PIK3CG, PCSK7,
VPREB3, NCF4, NAPSB, TCF7, CD300A, GZMM, RASGRP2, FCRLA, TMC8, KLHL6, MEI1, HLA-DRA, ANKRD44, PYHIN1, ASS1P2, NLRC3, GPR171, OR7E130P, STAT5B, RIPOR2, LILRB1, IGSF6, MYO1F, TEDDM2P, PEBP1P3,
MARF1, SLAMF7, S100Z, OR7E149P, FLI1, GNG2, HLA-DMB, QRSL1P3, RGS1, CD69, CASS4, BCL11B, PRDM2, CYLD, CARD8, JAML, IFFO1, SSH2, MCOLN2, NLRP1, SEPTIN6, CCR5, CD52, SH2D6, SCML4,
CORO7, BTLA, GPR25, OR2I1, GCSAM, TNFRSF13C, MYO5BP3, CYTH4, SLC7A7, RP1-229K20.9, GZMK, HLA-DMA, IRF2, TNFAIP8, BACH2, MPEG1, RCSD1, PAX5, ACAP1, PTPRCAP, INPP5D, CD83, BTG1, RNASE6, TRAV8-6,
HLA-DRB1, GIMAP7, SEMA4D, RP1-229K20.8, FYB1, HIC2, SP110, TRAJ27, CD80, TRAJ18, CCL4, TREML5P, TRAJ44, TRAJ45, SYTL3, TRBV2, GBP5, TRIM22, UBE2L4, SKAP1, STAP1, RP11-311P8.2, HAVCR2, RP11-75L1.2, CNTRL,
CD86, ZAP70, ATP5PDP4, PPP1R16B, PLXNC1, CD74, TRAJ30, MARCHF1, RP11-343C2.10, MYO5BP1, RP11-16E23.4, CCR2, CSF2RB, TBC1D10C, RP13-228J13.10, AOAH, IMPDH1P10, NFAM1, RPL3P1, DNAJC18, IGHV1-69-2, RGL4, CR2, CASP10, KLRB1,
CD28, KIF21B, TMEM131L, TRBV3-1, C16orf54, TSSK4, MTND5P3, SUB1P4, ATM, ZNF335, MAP4K1, TRAJ1, PAG1, PTPN6, CLECL1, IGHV3OR16-12, FCF1P9, TLR10, PLCB2, FMNL3, CD2, FCRL3, HCK, PPP1R26P1, IL1R2,
TSC22D3, ITGAX, N4BP2L1, HVCN1, CCL22, TRAJ49, CCR6, LGALS9, ADPRH, FAM231A, NCF1C, FCER2, MTND1P31, AC084290.2, MTND2P25, FCRL4, MAP1LC3B, BTN3A3, WHRN, PRKCH, SNRPGP16, TESPA1, CD3E, RP11-325P15.2, NIBAN3
